Organism: Homo sapiens
Source: Human Reference Atlas ASCT+B tables
Organ: lymph node
References: Appay V, van Lier RA, Sallusto F, Roederer M. Phenotype and function of human T lymphocyte subsets: consensus and issues. Cytometry A. 2008 Nov;7311:975-83. https://doi.org/10.1002/cyto.a.20643. PMID: 18785267.; https://doi.org/10.1002/cyto.a.20643

Gene markers (4):
CD3D CD8A CXCR6 ITGA1

Protein markers (4):
- CD3+
- CD4-
- CD45RA-
- CD8+

Cell type: Memory CD8+ T cell, lymph node
Located in: Interfollicular Cortex; Paracortical Cord
